Transcription factor: ZNF780A (zinc finger protein 780A)
Species: Homo sapiens
Database: ChEA3 tissue library, heart
Content: genes co-expressed with the factor in samples of this tissue

Co-expressed genes (300):
MCM9 ERCC6L2 ZNF426 BIRC6 TTC21B ANGEL2 ATAD2B PIK3C3 WDFY3 CNTLN ZNF451 EFHC1 PUS7L ZNF557 CEP192 MYO9A ZMYM4 ZNF782 ZFP82 RAPGEF6 GPATCH2L SMAD2 TBC1D32 ZNF510 RLF
CCDC88A SPICE1 SPEF2 ZNF519 DDHD1 ZNF268 MKLN1 HACE1 CCDC171 ZNF562 DMXL2 UBR5 ZNF254 ZNF480 CEP152 DENND4C CENPC ZNF805 ZNF141 RBM26 TULP4 MAP3K4 ZNF354C CEP350 PDS5B
MLH3 ZNF470 ZNF250 CNTRL ZNF551 ZFP14 STXBP4 ZNF788P SOX5 ERVW-1 CCDC18 ZNF549 MIER3 MAGI3 BDP1 FAM227A ZNF460 XRCC2 ANKRD26 AC000367.1 NRIP1 CHD6 LRP6 ANKRD36C TUT4
TBC1D31 RTTN SETX PTPRG NXNL2 WRN SMAD5 PHLPP2 CYB5R5 ACVR2A MBD5 ZNF644 TASOR CCDC30 MAP3K2 MFAP3 ANKRD36 SLC60A2 STAG1 MRPL42 ANKAR ATF2 KIAA0825 ZNF37BP INO80D
CDKAL1 DDX6 PLCB1 ATM BLTP1 ZNF407 LTN1 LRRC58 ZNF543 IKZF2 ZNF772 ZNF236 ZNF623 ZNF548 ZNF283 ZNF737 MYCBP2 ZNF225 KRIT1 CEP43 PGBD2 ARFGEF1 QSER1 TPP2 MCPH1
RANBP2 TMEM33 ATF7IP HEMK2 BRAF HSPD1P11 ZRANB3 ZNF829 LCORL CNOT10 AL023806.1 NBAS USP45 USP6NL SCAF8 ZBTB35 ARID2 TPH2 IGFL4 ABRAXAS1 U2SURP ZNF678 GDAP2 ZNF573 ZNF518B
ZNF28 RUFY2 ZNF431 ZNF418 ZNF568 SETD2 ZNF614 PRELID2 ZNF793 USP34 EPC1 INTS2 TNKS ZNF107 ICE2 NSD3 DYNC2H1 HELB N4BP2 FAM151B MPHOSPH9 TRAPPC8 UTP20 ZNF569 NCBP1
CEP290 ZSCAN20 ZNF776 RSBN1 POFUT3 ZNF234 VCPIP1 ZNF621 EFCAB6 UBN2 RP11-453N18.1 STX17 ZNF714 ZSCAN12 ZNF490 HAUS6 ASXL3 RANBP17 ZFX FAM135A LATS1 BLTP3B DHX57 ZNF445 KLRD1
KLF12 POT1 NPAP1 ZBED6 ADAM32 AKR1B15 PAN3 NIPBL USP8 CDKL5 TIGD1 LIFR MSH3 EDRF1 ADGRL3 ANKRD17 CCDC122 KRABD5 GABPB1 MAN1A2 SMC6 MIB1 ZNF660 DNAJC16 PXYLP1
ZNF606 ZNF101 HECTD1 FOXP2 GPATCH2 MACF1 UBXN7 ZNF462 FNIP1 ZNF736 TEX35 CCNT2 HERC1 PCM1 ZNF708 ZNF33B CHRM5 WDR35 POU5F2 ZNF559-ZNF177 AGO3 APC GTF3C3 ZNF140 TRPM7
NPHP3 ZBTB10 SERPINA10 PFN1P2 UHRF2 CSMD3 GSTO2 TPR PCDHA4 NOTCH2NLA LIN7C MED23 ZNF420 ZNF594 FAM47E SIGLEC8 LHFPL5 HNRNPA1P54 CEP295 RDH16 ZNF850 POMK TCEANC2 CCDC144BP DCLRE1C
STK33 ZKSCAN3 SMG1P3 REST SPG11 ICE1 ZNF654 FAM111B ZNF17 RP11-9J18.1 SENP5 PAXIP1 PEX1 LEMD3 BMPR1A PTBP2 ZNF85 KYNU STK3 B3GALNT2 ZNF546 PYGO1 KATNAL2 SLC35A3 TTF2
